Phenotype: inner cell mass degeneration
Species: Mus musculus
Database: Mouse Genome Informatics, Mammalian Phenotype annotations of single-gene genotypes
Description: a retrogressive impairment of function or destruction of the cells of the blastocyst that develop into the body of the embryo
Identifier: MP:0004965
Parent terms: is a abnormal inner cell mass morphology

Genes whose perturbation gives this phenotype (33):
- Fen1 (flap structure specific endonuclease 1): Fen1<tm1Klng>/Fen1<tm1Klng> PMID:12861020
- Cops5 (COP9 signalosome subunit 5): Cops5<tm1Jka>/Cops5<tm1Jka> PMID:15299027
- Mbtps1 (membrane-bound transcription factor peptidase, site 1): Mbtps1<Gt(PST115)Byg>/Mbtps1<Gt(PST115)Byg> PMID:11431694
- Taf8 (TATA-box binding protein associated factor 8): Taf8<Gt(pGT1.8geo)9Pgr>/Taf8<Gt(pGT1.8geo)9Pgr> PMID:11076765
- Ssb (small RNA binding exonuclease protection factor La): Ssb<tm1Rjma>/Ssb<tm1Rjma> PMID:16449655
- Pprc1 (peroxisome proliferative activated receptor, gamma, coactivator-related 1): Pprc1<tm1Gning>/Pprc1<tm1Gning> PMID:22411706
- Fgfr2 (fibroblast growth factor receptor 2): Fgfr2<tm1Lni>/Fgfr2<tm1Lni> PMID:9560232
- Chd8 (chromodomain helicase DNA binding protein 8): Chd8<tm1Kei>/Chd8<tm1Kei> PMID:15367660
- Ptpn11 (protein tyrosine phosphatase, non-receptor type 11): Ptpn11<tm2Bgn>/Ptpn11<tm2Bgn> PMID:16516835
- Dmbt1 (deleted in malignant brain tumors 1): Dmbt1<tm1Qaa>/Dmbt1<tm1Qaa> PMID:15452149
- Ssrp1 (structure specific recognition protein 1): Ssrp1<tm1Rul>/Ssrp1<tm1Rul> PMID:12861016
- Hemk2 (HemK methyltransferase 2, ETF1 glutamine and histone H4 lysine): N6amt1<tm1Gxu>/N6amt1<tm1Gxu> PMID:20606008
- Cdc7 (cell division cycle 7): Cdc7<tm1Hmas>/Cdc7<tm1Hmas> PMID:11980714
- Mtor (mechanistic target of rapamycin kinase): Mtor<tm1.1Koz>/Mtor<tm1.1Koz> PMID:15485918
- Bard1 (BRCA1 associated RING domain 1): Bard1<tm1Thl>/Bard1<tm1Thl> PMID:12832489
- Rae1 (ribonucleic acid export 1): Rae1<tm1Jvd>/Rae1<tm1Jvd> PMID:12551952
- Brd4 (bromodomain containing 4): Brd4<Gt(pGT1.8TM)ST132Nimr>/Brd4<Gt(pGT1.8TM)ST132Nimr> PMID:11997514
- Cenpa (centromere protein A): Cenpa<tm1Khac>/Cenpa<tm1Khac> PMID:10655499
- Bub3 (BUB3 mitotic checkpoint protein): Bub3<tm1Khac>/Bub3<tm1Khac> PMID:10995385
- Lin9 (lin-9 DREAM MuvB core complex component): Lin9<Gt(RRI306)Byg>/Lin9<Gt(RRI306)Byg> PMID:20404087
- Itgb1 (integrin beta 1 (fibronectin receptor beta)): Itgb1<tm1Lscd>/Itgb1<tm1Lscd> PMID:7544312
- Mga (MAX gene associated): Mga<Gt(E153E01)Wrst>/Mga<Gt(E153E01)Wrst> PMID:25516968
- Nbn (nibrin): Nbn<tm1Nus>/Nbn<tm1Nus> PMID:11231126; Nbn<tm1Zqw>/Nbn<tm1Zqw> PMID:14612522
- Aurka (aurora kinase A): Aurka<tm1.2Sbsn>/Aurka<tm1.2Sbsn> PMID:18345035
- Mad2l1 (MAD2 mitotic arrest deficient-like 1): Mad2l1<tm1Sorg>/Mad2l1<tm1Sorg> PMID:10892650
- Birc5 (baculoviral IAP repeat-containing 5): Birc5<tm1Vaux>/Birc5<tm1Vaux> PMID:11084331
- Mnat1 (menage a trois 1): Mnat1<tm1Tpm>/Mnat1<tm1Tpm> PMID:11387217
- Mis18a (MIS18 kinetochore protein A): Mis18a<tm1.2Kiik>/Mis18a<tm1.2Kiik> PMID:22516971
- Pold1 (polymerase (DNA directed), delta 1, catalytic subunit): Pold1<tm1Uchi>/Pold1<tm1Uchi> PMID:19145245
- Smarca5 (SNF2 related chromatin remodeling ATPase 5): Smarca5<tm1Ais>/Smarca5<tm1Ais> PMID:14617767
- Zfp24 (zinc finger protein 24): Zfp24<tm1Jifu>/Zfp24<tm1Jifu> PMID:17064688
- Ndel1 (nudE neurodevelopment protein 1 like 1): Ndel1<tm1.1Shr>/Ndel1<tm1.1Shr> PMID:16107726
- Ppp4c (protein phosphatase 4, catalytic subunit): Ppp4c<tm1.2Htn>/Ppp4c<tm1.2Htn> PMID:18347064
